negative regulation of cardiac muscle cell apoptotic process (GO:0010667)
Mus musculus, miEAA, GO Annotations mature

microRNAs (6):
mmu-miR-133a-3p, mmu-miR-199a-3p, mmu-miR-199b-3p, mmu-miR-19a-3p, mmu-miR-214-3p, mmu-miR-24-3p
